Gene list: Mastigoneme
Species: Homo sapiens
Database: Harmonizome dataset COMPARTMENTS Text-mining Protein Localization Evidence Scores 2025
Link: http://amigo.geneontology.org/amigo/term/GO:0097741
Set type: cellular component
Association: protein-cellular component associations from automated text-mining of biomedical literature
Measurement: association by text-mining

Genes (291):
PRKD2, PRSS23, IFT81, OCM2, DYNC1I2, IFT172, IFT57, SMOX, TTC21B, IFT140, PKD1, PACRG, PHF12, IFT46, CAV2, IFT20, IFT80, MCM9, BBS4, IFT88, GAL3ST3, RAB3IP, LINS1, PLD5, PMPCB,
AKAP3, MRPL15, IFT54, NEK1, KIF3A, HYKK, DYNC2H1, SSTR3, IFT56, INVS, TULP3, HYDIN, CA6, USP34, IFT27, UBE2B, IFT38, CAPSL, IFT22, BBS2, SEPTIN2, AKAP4, DUS1L, IFT43, SERPINE2,
MND1, SUCLG2, MTR, GPR22, PPP1R42, FANCB, ABHD17C, DNAAF4, MRPL58, DNAL1, RSPH3, KCTD9, MCM8, HTR6, FUT2, CEP290, UBE2D4, RHOD, MCHR1, IFT25, PKHD1, BBS1, TALDO1, PKDREJ, MCM7,
ABHD17B, ENTR1, PRKD1, IFT74, KIF17, STK24, WDR19, HS3ST5, PSMG4, SMC6, HFM1, DNAAF2, CCDC63, CATSPERZ, BBS7, RAB8A, TUBE1, CALM3, TKTL2, IFT52, CATSPERD, HS3ST6, ABHD11, KXD1, CEP19,
XRCC2, TKTL1, EXOC6B, TKT, PLPBP, TRIP11, ANO7, PTCH1, DNAAF6, MSH5, ANAPC7, NEK9, SNRNP40, EGF, SETD6, CEP41, GEMIN7, SLC60A2, DECR2, RRP7A, HERC3, CIMAP3, RAB33B, IFT122, MSH4,
DNAAF5, ARL4A, SMC4, FYRD1, ARL13B, EXOC5, PRKAR1B, CCNB1IP1, LSM3, D2HGDH, IFT70B, CALML6, SLC25A15, CALML4, CALML5, CALML3, EXOC1, EVC, PPIH, SCAI, PRKX, TEKT2, DYNLT1, ALG5, MOK,
RAB28, KATNB1, PHF13, DNAAF3, BLOC1S3, ATP23, NIFK, PKD1L1, MAST2, POLH, PIP5K1B, POC5, MINDY3, EIF2B2, EML1, AHCYL2, EFHC1, PUS7, MEX3D, ZP3, EVC2, NAB1, ZMYND10, DACT1, ATP4A,
ATP12A, BBS12, MCM6, EEF1A2, LSM7, PRKAR2A, PDCD5, SPAG1, ERAL1, INPP5E, KIF24, RDH12, PKM, PELI3, DNALI1, TUBD1, LAGE3, MCM3, CNGA2, HPCA, RNF212, ENPP1, ARL2BP, PELI2, SFI1,
PIH1D1, DNAAF11, YBX2, TEX11, XAB2, PXDNL, PXDN, RNF115, FLRT3, NOTCH3, CEP120, CEP83, KIF2B, LIPT1, SLC24A5, CEP97, GSTK1, MSH2, EEF1D, BLOC1S6, FTSJ1, DNAAF1, HMGB2, LYRM4, C1D,
RPS3, ODF2, PIP5K1A, CCT6A, PLEKHA8, MDN1, SNRPD3, RPL36, SHPRH, EEF1A1, NPHP3, AVIL, NEK8, ALG11, HNRNPR, ERBB4, PDZD2, TUBB2A, PTBP3, ELP6, KRT75, KIF13A, RARS2, SUMO2, NIT1,
SPO11, BBS9, EXOSC4, KIF13B, BBS5, GDI1, CDC23, DPM1, WDR62, RPL15, AHCYL1, BLOC1S2, TRIM3, WDR35, VEZF1, SLC25A28, PRPF19, PIP5K1C, ADI1, TEF, GINS4, MPV17, GDI2, BCO1, RPL12,
DYRK2, EIF5AL1, PTGES2, UROD, TUBB, DEPDC5, ERVW-1, LSM4, TUBG1, TMSB10, POLA1, ALMS1, RPS3A, PLD6, MBD4, ARPC5
